# negative regulation of MyD88-dependent toll-like receptor signaling pathway

Organism: Bos taurus
Source: Gene Ontology annotations
Aspect: biological process
Evidence codes: IEA electronic annotation

Any process that stops, prevents, or reduces the frequency, rate, or extent of MyD88-dependent toll-like receptor signaling pathway.

Genes annotated directly (1):
- TGFB1 (transforming growth factor beta 1): involved in, IEA

Identifier: GO:0034125
Synonyms: negative regulation of MyD88-dependent TLR signaling pathway; negative regulation of MyD88-dependent toll-like receptor signalling pathway
Parent terms: is a negative regulation of toll-like receptor signaling pathway; is a regulation of MyD88-dependent toll-like receptor signaling pathway
Regulates: negatively regulates MyD88-dependent toll-like receptor signaling pathway
